# negative regulation of cell proliferation involved in heart morphogenesis

Organism: Gallus gallus
Source: Gene Ontology annotations
Aspect: biological process
Evidence codes: IEA electronic annotation

Any process that stops, prevents, or reduces the frequency, rate or extent of cell proliferation involved in heart morphogenesis.

Genes annotated directly (3):
- BMPR2 (bone morphogenetic protein receptor type 2): involved in, IEA
- TBX3 (T-box transcription factor 3): involved in, IEA
- NOTCH1 (notch 1): involved in, IEA

Identifier: GO:2000137
Parent terms: is a negative regulation of cell population proliferation; is a regulation of cell proliferation involved in heart morphogenesis
Regulates: negatively regulates cell proliferation involved in heart morphogenesis
